microRNA set: synaptic vesicle budding from presynaptic endocytic zone membrane (GO:0016185)
Species: Mus musculus
Database: miEAA, GO Annotations indirect mature

microRNAs (18):
mmu-miR-467f, mmu-miR-24-3p, mmu-miR-297c-5p, mmu-miR-301b-3p, mmu-miR-669f-3p, mmu-miR-669h-3p, mmu-miR-297a-5p, mmu-miR-669j, mmu-miR-297b-5p, mmu-let-7b-5p, mmu-miR-26a-5p, mmu-miR-223-3p, mmu-miR-362-5p, mmu-miR-448-3p, mmu-miR-466f-3p, mmu-miR-7b-5p, mmu-miR-669k-3p, mmu-miR-669i
